Organism: Homo sapiens
Source: miEAA, NPInter precursor

microRNAs (1):
- hsa-mir-150

microRNA set: NONHSAG037788
